ZNF436 (zinc finger protein 436)
Homo sapiens, TransmiR v3, ChIP-seq

Level 1: binding at a predicted promoter (5):
hsa-mir-12136, hsa-mir-4726, hsa-mir-4734, hsa-mir-483, hsa-mir-5088

Level 2: binding at a promoter supported by high-throughput data (2):
- hsa-mir-6838
- hsa-mir-612
